Organism: Mus musculus
Source: Enrichr library MGI Mammalian Phenotype Level 4 2024
Set type: genes associated with a phenotype
Resource: http://www.informatics.jax.org/

Genes (29):
- Polr3h (polymerase (RNA) III (DNA directed) polypeptide H)
- Csf1 (colony stimulating factor 1 (macrophage))
- Zp3 (zona pellucida glycoprotein 3)
- Hmmr (hyaluronan mediated motility receptor (RHAMM))
- Irs2 (insulin receptor substrate 2)
- Gnrhr (gonadotropin releasing hormone receptor)
- Scaper (S phase cyclin A-associated protein in the ER)
- Npc1 (NPC intracellular cholesterol transporter 1)
- Gas2 (growth arrest specific 2)
- Ahr (aryl-hydrocarbon receptor)
- Fst (follistatin)
- Cpeb3 (cytoplasmic polyadenylation element binding protein 3)
- Taf4b (TATA-box binding protein associated factor 4b)
- Kit (Kit proto-oncogene receptor tyrosine kinase)
- Grem2 (gremlin 2, DAN family BMP antagonist)
- Nsmf (NMDA receptor synaptonuclear signaling and neuronal migration factor)
- Prop1 (paired like homeodomain factor 1)
- Aqp4 (aquaporin 4)
- Hsf2bp (heat shock transcription factor 2 binding protein)
- Vrk1 (vaccinia related kinase 1)
- Sry (sex determining region of Chr Y)
- Zp2 (zona pellucida glycoprotein 2)
- Smad3 (SMAD family member 3)
- Nfe2l2 (nuclear factor, erythroid derived 2, like 2)
- Abhd2 (abhydrolase domain containing 2)
- Asah1 (N-acylsphingosine amidohydrolase 1)
- Gclm (glutamate-cysteine ligase, modifier subunit)
- Sgpl1 (sphingosine phosphate lyase 1)
- Tbpl2 (TATA box binding protein like 2)

Gene set: Decreased Tertiary Ovarian Follicle Number MP:0011129
